Organism: Homo sapiens
Source: CellMarker 2.0
Tissue: Bladder
Condition: Bladder Cancer

Marker genes (1):
- uroplakins: review (PMID 33268841)

Cell type: Umbrella cell, Bladder, Bladder Cancer
Papers: Advances in bladder cancer biology and therapy. Nature reviews. Cancer 2020 (PMID 33268841)
